negative regulation of adiponectin secretion (GO:0070164)
Mus musculus, miEAA, GO Annotations indirect mature

microRNAs (27):
mmu-miR-466i-5p, mmu-miR-466j, mmu-miR-122-5p, mmu-miR-1306-5p, mmu-miR-466g, mmu-miR-883a-3p, mmu-miR-340-5p, mmu-miR-466k, mmu-miR-3066-5p, mmu-miR-692, mmu-miR-10a-5p, mmu-miR-466l-5p, mmu-miR-453, mmu-miR-10b-5p, mmu-miR-3473c, mmu-miR-466f, mmu-miR-18a-5p, mmu-miR-3964, mmu-miR-466m-5p, mmu-miR-18b-5p, mmu-miR-1943-5p, mmu-miR-5119, mmu-miR-466h-5p, mmu-miR-3071-5p, mmu-miR-466d-5p,
mmu-miR-883b-3p, mmu-miR-669m-5p
